Organism: Candida tropicalis MYA-3404
Source: Gene Ontology annotations
Aspect: biological process
Evidence codes: IEA electronic annotation

Genes annotated directly (1):
- YCK2 (serine/threonine protein kinase): acts upstream of or within, IEA

Further genes annotated to more specific terms (12):
- SAC7 (Sac7p)
- HAP31 (Hap31p)
- CTRG_04392 (ERMES complex Ca(2+)-binding regulatory GTPase)
- MKC1 (mitogen-activated serine/threonine-protein kinase)
- RHB1 (putative GTPase)
- SIR2 (Sir2p)
- CTRG_04036 (uncharacterized protein)
- CTRG_01910 (uncharacterized protein)
- CEK1 (mitogen-activated serine/threonine-protein kinase)
- HAP2 (Hap2p)
- MKK2 (mitogen-activated protein kinase kinase)
- HAP5 (Hap5p)

GO term: regulation of cell wall organization or biogenesis
Any process that modulates the frequency, rate or extent of cell wall organization or biogenesis.
Identifier: GO:1903338
Synonyms: regulation of cell wall organisation or biogenesis; regulation of cell wall organization or biogenesis at cellular level; regulation of cellular cell wall organisation or biogenesis; regulation of cellular cell wall organization or biogenesis
Parent terms: is a regulation of cellular process
Regulates: regulates cell wall organization or biogenesis
Child terms with annotated genes: regulation of fungal-type cell wall biogenesis (3); regulation of fungal-type cell wall organization (9)
